Organism: Homo sapiens
Source: Harmonizome dataset COSMIC Cell Line Gene Mutation Profiles
Set type: cell line
Association: gene-cell line associations by mutation of gene in cell line
Measurement: gene mutation by data aggregation

Genes (359):
OR14A16, OR10G7, CLN3, GGN, SMARCA4, OR2L2, GNAL, SNX13, INSR, FCGBP, IFT22, NUDT19, GPR78, OR5H15, TDRKH, ZNF804B, KALRN, BRMS1L, FASTKD4, SRCAP, SLC6A19, ZNF480, PHF21A, RABGAP1, USP13,
OR2T33, ZNF626, CEL, TLL2, PTPN21, SHISA6, ZNF839, ACAP3, ST6GAL1, AHDC1, SSX5, KCNC4, MYO1F, SCYL1, CLVS2, PHETA2, NTPCR, LGR4, PHLDB2, ZNF793, CAB39L, NFKBIE, SNAP47, ARHGEF1, IQCN,
WASHC4, EPHB1, RPAP3, ZNF525, TMEM207, DDO, OAS3, KANSL1, TARS1, MACF1, RELL1, DNER, GLE1, SLC26A1, SCAF1, CACHD1, LMTK1, CAMSAP1, CCNT1, PARP14, CREBBP, TDRD6, MCM3, AK8, SULT6B1,
CIITA, P2RX7, EPX, FLRT1, ELFN2, PODXL, NRAS, GARRE1, MEP1A, SEMA5B, ABL1, EGFLAM, TPSAB1, ZP4, MYBL1, PCGF2, PPA2, TP53, TTLL9, OR4D11, LMF1, OR6F1, SHPRH, RD3, TBCD,
C1QB, PLEC, PUM3, NUP188, MFSD12, DHPS, TXNDC16, BRWD1, MYO18B, ASB1, VWA5A, MYH13, SEBOX, ADCY8, ZNF587, SULT1A1, USH2A, OLA1, SLC14A2, PADI4, IWS1, PCDHB18P, CADPS, ABAT, ZCWPW1,
LOC342541, PRR4, CRYBG1, OR1L6, OR4C3, RAB11FIP4, IFT54, SCNN1B, ERBB3, AKAP8, DHX34, TDH, EXOC6B, DLAT, COL8A2, RUMY2, GANC, PAH, CYP11B1, OR10G3, ZNF148, FAT1, SOX4, LRR1, CNKSR2,
KCNB2, OR4C5, PRDM2, CELF4, KCNIP3, GREM2, UBA2, ZNF579, COL4A2-AS2, MED16, DEFA3, PPHLN1, SLCO1B1, SLC24A5, IKBIP, BIRC2, EEF1D, ANAPC1, KDM6B, JAM3, IGSF11, CATSPERB, SV2C, NPFFR2, CARMIL1,
LRP2, CARD9, AGTPBP1, PNPLA7, HLA-C, SAFB2, SZT2, CATSPER1, MICAL2, STAT3, TYK2, MYLK4, UNK, RB1, SNRNP25, DSE, CFH, ASB5, PHF2, RAB33A, HOXD13, IPO13, RSF1, PRDM6, TMEM132B,
BTBD8, HEG1, PSG5, HOXB13, CCDC54, OR10X1, MUC19, SDHA, DNMT1, TIE1, TGIF1, POSTN, EYA4, YJEFN3, ZNF568, UBR5, ASB3, SACK1C, ERCC3, PNPO, FARSB, SPATA16, GMPR, NUFIP2, PDE8B,
OR4E2, PHF20, INTS1, RASSF5, LPP, CALB1, SAG, PDE4DIP, SMARCA2, CXCR2, ATIC, ZACN, ODC1, EPHX1, SYTL2, CRIPAK, EYS, KSR2, B3GLCT, HAPLN1, KNL1, LTF, CLDN1, ZSWIM6, UTP20,
F13B, SMO, AFDN, CCNT2, ZNF324B, CNTNAP2, INPP5E, TTN, ABCC11, SYT2, PIN1, DOCK7, ELP4, CACNA1A, OVCH1, LRRC7, ERGIC2, CLDN4, USP24, PLCB1, SERPINF2, TBC1D10C, TRA2B, ZC3HC1, TREM2,
DNAH11, IL18BP, BNC2, ATG9B, GCDH, HSPG2, EXO1, IDUA, PCNT, ELOA3P, GDF15, MUC16, XIRP2, SFI1, PAPOLG, OR4N5, MLXIP, LRRK1, SLC6A5, PAPPA2, PPL, CPNE8, ANKRD18A, MPPED1, TRIO,
IL7R, ADAMTS2, ATP2A2, PPFIA4, CACNA1E, USP32, RUSC2, POLM, ITIH6, GPR31, RNF31, LRP1B, ZC3H3, BUD13, SCNN1G, TPSB2, CDYL2, IFNL3, UBN2, KIAA1671, SALL3, CHMP4B, FGD5, ASPA, UNC45B,
SPECC1, PITPNM1, COPA, PIDD1, NLRP5, ZNF551, PLA2G5, AGAP1, NWD1, BRWD3, CAST, DUSP9, SEPTIN12, CYP51A1, VWA3A, ARHGEF10, FGGY, PDZD2, CCDC144A, CATSPERG, INPP5B, KIR3DL1, NAV2, NLRC3, HECW2,
EPB41L3, TBC1D22A, MGA, FRG2C, USP6, BPTF, SLC16A5, BTN2A1, EXTL1

Gene set: COR-L279
disease: carcinoma, small cell (Cell Line Ontology, CLO_0002589)
